positive regulation of epithelial to mesenchymal transition (GO:0010718)
Mus musculus, miEAA, GO Annotations mature

microRNAs (1):
- mmu-miR-17-3p
